Organism: Homo sapiens
Source: Harmonizome dataset TISSUES Experimental Tissue Protein Expression Evidence Scores
Set type: tissue
Association: protein-tissue associations by integrating evidence from experimental studies
Measurement: association by data aggregation

Genes (2174):
DDI1, AHNAK, ITGA5, CALM1, TAGLN, ALPP, SEC61A1, COBLL1, STS, ENO1, CSHL1, FKBP1A, WNT2, ILF2, ADAM12, PLTP, XRCC6, FTL, SERPINB2, HLA-B, HLA-A, RASA1, EZR, AZIN1, LGMN,
TUBA1C, TUBA1B, STOM, GPC3, EEF1A1, CALU, DCN, RFPL4A, PSG9, PSG6, PSG4, PSG5, PSG2, PSG3, PSG1, SLC38A1, SLC38A2, NCOA1, NCOA4, HNRNPA1, HSPD1, TPI1, CTSL, CTSA, CTSB,
CTSC, CTSD, RPL7A, STRAP, PPIA, HLA-DQA1, XBP1, FDFT1, IGF2, WBP2, COL6A2, KISS1, SH3GLB2, AKR1B1, DAB2, TMBIM6, TMBIM1, CGB5, HSD17B1, PGK1, OS9, HNRNPC, CD55, CD59, EWSR1,
SERINC1, HSPG2, EEF1G, EEF1D, RPL8, RPL9, RPL6, RPL4, RPL3, IGHG1, MCAM, ITM2B, PTGES3, LAPTM4A, PRSS8, RACK1, FTH1, FLNA, PRKCSH, TUBB, CTNNA1, PTTG1IP, B2M, PSAP, LRPAP1,
IGFBP3, IGFBP1, TXNIP, CLIC4, PEG10, H3-3B, ATP5F1A, LMNA, MARCKS, KRT7, KRT8, SPTBN1, LGALS3BP, ACADVL, ESAM, ATP5F1B, NHERF1, KRT19, KRT18, ELN, CYP19A1, HSPB1, HSPB8, PEDS1, HMOX1,
HDLBP, QSOX1, TRIM28, ECM1, NAP1L1, CANX, CSF3R, TIMP3, TIMP2, DDX5, HLA-C, PAPPA, ACTB, CERCAM, F13A1, BLTP3A, WARS1, NPAS2, FSTL3, FSTL1, UBC, PKM, NONO, EIF3C, EIF3D,
LIMK2, PTBP1, CGA, CGB3, MSL3, TKT, LY6G5B, GPNMB, GSTP1, PSG11, CAPZB, HMGB1, TGM2, EIF3L, ANXA1, ANXA2, ANXA5, MEST, THY1, MMP11, DNAH8, RAB7A, EFEMP1, DEPP1, SPINT2,
SPINT1, SPARC, PRG2, PRDX1, MMRN2, CD36, RHOA, EBI3, ENG, FLT1, P4HB, FBN2, ITIH5, TPP1, SURF4, GRN, VCP, BMP1, CAP1, HSP90B1, FN1, GNAS, SLC44A2, HBB, CDKN1C,
EIF1, TUSC3, LUM, RPS3A, TFRC, DDOST, WSB1, GANAB, SPP1, CD74, SHISA5, TPM1, PERP, GBA1, GAPDH, SLC3A2, EIF4G2, HPGD, TACC2, ATF4, PLPP3, SDF4, RPL23A, BSG, SARS1,
AMD1, SLC39A1, RBM6, HEXB, FBLN1, TGFBI, PAPPA2, CCT3, CCT7, CCT4, CCT5, PGAM1, HMGA1, RPL13A, TFPI2, HSD3B1, RPLP0, LYVE1, DCUN1D2, HBA1, LARS2, SQSTM1, CSH2, CSH1, DYNC1H1,
KRT23, SERPINE1, SERPINE2, PDLIM1, SLC25A3, TINAGL1, EHD1, PDIA6, PDIA3, CD164, ARPC1A, EGFL6, ADM, CELF1, CD14, DDB1, EPAS1, ACTG1, ZNF207, QARS, BPGM, RNH1, NPM1, SERP1, EGFR,
IMPDH2, CDH5, SEPTIN7, ALDH7A1, SARAF, KDELR1, CSRP1, BCAR1, LDHA, LDHB, CFL1, SERPINH1, COL4A2, COL4A1, UQCRC1, SRSF5, SRSF2, SLC22A11, ARHGDIA, HBA2, PCOLCE, SNRPB, ISM2, EFHB, ATP6AP1,
RPS10, RPS17, SVEP1, MAP1LC3B, EIF4A1, EIF4A2, TFPI, CLDN4, RHOBTB3, VIM, AP2M1, MEG3, CSDE1, COL1A1, ARF1, CD46, MFSD2A, SMARCA5, ANXA11, HSP90AB1, PRKCZ, RPL15, RPL17, RPL10, RPL13,
RPL18, MORF4L2, SAT1, ADGRG1, CYP11A1, GDF15, PGF, A2M, SEMA3B, GABARAPL1, TAGLN2, NFKBIA, NUCB1, ARPC5, DDX17, DLK1, VSIG4, SERPING1, LY6E, HSP90AA1, HSPA8, RPN2, RPS4X, PRELID3B, SLC25A6,
RPS6, RPS5, RPS3, RPS2, RPS9, RPSA, NEURL1, COL3A1, SLC2A1, DPP4, ACTA2, HTRA1, BZW2, TPT1, VGLL3, APLP2, CAPN6, HBG2, GPX3, EIF4H, EIF4B, SND1, RPL10A, USP1, BGN,
ALDOA, GNGT1, CAVIN1, PHACTR2, ERGIC3, CALM2, DAG1, BTG1, PSMB4, PSMB1, RPL12, MTCH1, MCL1, ODC1, GHITM, RPL18A, ACSS1, ILF3, SAFB, CDC37, SAMD4B, XRCC5, PLA2G2A, KLHDC3, ACTN1,
BEX3, ACTN4, GDI2, GDI1, SERF2, ADIPOR1, TUBA1A, PSMD13, RTF2, MOB4, CALR, LRAT, NFYC, CYTH3, PAM, TLE5, CALCOCO1, IFI30, PSG8, CKMT1B, HSD11B2, ISYNA1, YBX1, CDIPT, FBN1,
UBA52, NID1, HNRNPA3, HNRNPA0, TYMP, PDPN, UBA1, GLUL, ACOT13, PLAC1, NACA, FERMT2, VWF, STRA6, SIGLEC14, YWHAQ, YWHAH, YWHAB, YWHAE, PLD3, RPSA2, RBM23, COL9A3, RRM2, NECTIN3,
DCTN2, ITGB1, ITGB5, RAN, MAOA, SNRNP200, TEAD3, PEF1, GDAP2, CRISPLD2, DYNLL1, GLO1, SLC31A2, COL1A2, COL6A1, MORF4, SIAH1, MAPK1IP1L, DSP, THBD, CAPZA2, CAPZA1, CPVL, TCL6, KRT6A,
COMT, EFHD1, SOD1, VWA1, NUP153, STAT5B, CREB3L2, SERPINA3, MUC15, RAB5C, NASP, RPS24, RPS25, RPS20, CHMP1A, ENTPD3, WDR6, WDR1, CCNDBP1, NREP, ATP6V1E1, HSD17B2, PEBP1, SLC29A1, CBX3,
SSR2, HM13, OXA1L, CREG1, TMED4, TMED2, HNRNPU, TMED9, HNRNPK, HNRNPF, CD99L2, SERINC3, SERINC2, OTUB1, OAZ1, RPL5, SCD, TMEM69, ITM2C, RPL7, OLFML3, TBC1D10A, WDR45, C5orf24, RARS1,
PHGDH, KIAA0319L, NOP53, HSPA1A, MAT2A, S100A11, DAPK1, PSMD3, PSMD2, COPS7A, PI4KAP2, MAN1A2, NMT1, UBE2L3, STT3B, SLC13A3, ZC3H13, PNP, APP, IGFBP4, IGFBP5, APLNR, CLIC1, SRRM2, GNA14,
MFGE8, OGDH, H3-3A, CSNK1A1, RAP1B, TFG, MATN2, GULP1, TMEM109, FRZB, TFAP2A, CHMP2B, MACROH2A1, POLDIP3, UBE2D3, EDNRB, CAV1, SIGMAR1, SLC40A1, CPZ, KRT17, TM9SF1, TM9SF3, TM9SF2, CMTM3,
FUS, CLK1, ROR2, KPNA2, B4GALT1, PDCD4, MGST3, PISD, ACTR10, ACTR1A, TRIM29, PTPA, TBC1D25, SKP2, SKP1, AHCY, SLC7A8, HLA-E, PLOD1, RAD21, DLG5, FUT8, DDX39B, GH2, STARD10,
NOP56, MGAT1, MMP2, SHMT2, LTAP1, CTNND1, MAN2B1, UBB, ZBTB1, TMX2, DAZAP2, LCP1, LAMP2, ASAH1, TICAM2, ARL6IP5, ARL6IP1, SEC31A, PRKAR1A, BTF3, AGPAT5, EIF3CL, UBR4, CCNC, SDHA,
EIF3H, EIF3I, EIF3E, SAE1, ATP6V1C2, CAST, TMSB15A, ANXA6, NXF1, BCAP31, PXN, TARDBP, ANGPTL4, PFN1, CALD1, CLN3, EFEMP2, HNRNPH1, KLHL21, PRCP, NLRP2, ZFP36, COPB2, SNX17, EEF1B2,
CIRBP, PRDX6, PRDX3, CD34, RHOC, HIGD1A, TMEM184B, MICB, TMED10, PRSS23, WAC, RNASE9, TOMM20, SDC1, SDC2, SNRNP70, RPL31, IDH3B, CNDP2, FLOT1, EMC1, ANK3, COTL1, NET1, RBM39,
TIE1, UPP1, GAD1, MYL6, MPP1, MYLK, YME1L1, GORASP2, FNDC3A, GMPR2, ATP2A2, ATP1A1, MLF2, RAC1, VCL, TAX1BP1, IL6ST, IL2RB, B3GNT3, AAMP, DDX23, AFF1, PTCD3, SLC43A2, GPAA1,
GDE1, NAPA, GNG12, SEC24A, RUVBL2, ENSA, NECAP2, MAGED1, MAGED2, AURKAIP1, PDE4DIP, HMGN2, HMGN1, CPSF7, CRH, CD63, CD68, ERP44, SERPINF1, RAB2A, TNS3, TPM3, CCT6A, CANT1, ZFAT,
MS4A14, FSCN1, RDH11, EIF4G1, CD151, ATF3, SLC2A11, HERPUD1, FCGRT, TRA2B, TSC22D1, ADAMTSL4, TRPV6, UBE2H, UBE2A, EIF5, EIF6, CRIM1, TNFAIP1, SDCBP, CSE1L, SLC39A8, SLC39A7, RBM4, RBM3,
HEXA, RBMX, FBLN2, FBLN5, FBXO7, CORO1B, WASF2, YWHAZ, NAGA, WLS, MFAP4, SNAP23, LITAF, TNFSF10, CCT8, CCT2, WNK1, ATP1B3, SNX6, SNX5, NEU1, EFNA1, APEX1, FDPS, PNISR,
FAM156A, DPYD, RPLP2, RPLP1, SLC16A3, PEX19, HADHB, HADHA, MT-ATP8, PSMC1, PSMC4, PHB2, LUC7L2, MATR3, TPST2, MCM5, PDZD2, LASP1, SCARB2, SCARB1, NIBAN2, CCNB1, DDT, MDH2, PDLIM5,
ZDHHC8, TM4SF1, RYBP, KPNB1, RTN3, IER2, HUWE1, RAB1A, TMEM243, GAA, PON2, UGP2, NECTIN2, EHD2, CD163, C1orf115, DDX41, EPS8L1, TENT5A, CD200, VEZT, PLIN2, EGFL7, JUNB, MOV10,
CD276, FUCA2, IMPA2, PLAGL1, H1-0, CLU, SEMA6A, LMAN1, LMAN2, SNORA29, IDH2, ROBO4, AKAP13, SLC5A6, NR1H2, MED24, SEPTIN9, SEPTIN2, YARS1, ALDH4A1, KDELR2, YAE1, RBM12, MVP, CYB5R3,
CYB5R1, RBBP6, CD99, CD274, RAD23B, RNF10, CFAP144, UQCRC2, GJA1, TARS1, TUFM, MBNL3, NDRG1, SRSF3, EIF2AK1, PIGT, PUF60, TALDO1, PALM2AKAP2, CDK5RAP3, NUCLEOLIN, SMPDL3A, PPP1R15B, CLTA, CLTC,
CPNE1, SNRPN, LIPA, LIPG, RTCB, ATP6AP2, RBBP7, NARS1, LRFN4, SAXO1, GNAI2, RPS13, RPS11, RPS16, RPS14, RPS18, RRAGA, PTPRG, PTPRF, RAB11B, MRFAP1, TNFRSF1A, POLR2J2, POLR2J3, RHOBTB1,
DAP, LRP10, ARF4, SUB1, FCGR2B, FCGR2C, COL6A3, ARHGAP8, IDO1, PTP4A1, PA2G4, POLR2A, POLR2J, SGK1, ACP1, MIR1244-1, CDK2, TOMM34, RPL11, RPL19, GSE1, PPP2R1A, PGD, FAM223B, TBX3,
HNRNPA2B1, PCBP2, PCBP1, C1QL3, TOM1, SPARCL1, MYOF, STK26, TCF25, ATP5PB, CDSN, PABPC1, GOLPH3, RRBP1, SERBP1, CYB5B, PHLDB2, POR, ST3GAL4, PPM1G, LIN28B, ADI1, C7, PPP1CB, PPP1CA,
SRP9, ZYX, PPP2CA, NGRN, ARPC2, CDC50A, PGRMC2, SAMD12, ARHGAP17, DRC5, COPE, RBMS1, NPIPB3, PMP22, TNPO1, METTL3, ARL8B, CRYBG1, IQGAP1, RNF185, NDN, DDX3X, PICALM, GATA2, GATA3,
CCND3, NDUFV1, LAMA1, LAMA2, LAMA3, LAMA5, F5, CCN1, DSTN, VSIR, HSPA2, HSPA5, HSPA9, LIFR, HNRNPDL, DAP3, RPN1, TMEM43, SLC25A5, IFNGR2, RPS7, RPS8, RPL28, RPL27, RPL21,
RPL22, F11R, SLC2A3, MCRIP2, FMOD, GOT2, BCAM, TECR, DUSP6, DUSP1, PEA15, BZW1, ADGRG6, MYH9, VGLL1, CD300LF, CAPN1, GRAMD2B, MAN1C1, GM2A, YIPF3, SPTAN1, LRRC75A, YPEL5, FAM13A,
APH1A, HBG1, VCAN, ITGA6, CRTAP, SIDT2, MAGT1, VMP1, ERGIC2, CALM3, SPG21, GSDMD, MYDGF, CHMP3, JPT1, LPCAT3, LPCAT1, LNPEP, DDIT4, ATP5F1C, NPC2, FCER1G, PSMB7, PSMB6, PSMB5,
COL14A1, MACROD1, SELENOF, CHMP4B, DENND2B, ST7, GPATCH2, SORBS2, FKBP10, BCLAF1, MAP1S, EPB41L3, GSDME, PCNA, PCNP, DKK1, PPT1, ADAM15, DYNC1I2, LAMB1, LAMB2, MGA, ADSL, JPT2, RSRC2,
NUP107, CDC42EP4, ABI1, TIMP1, NUCKS1, ELAC2, BACC1, GLT8D1, MRGPRF, SERPINB9, SERPINB6, ELP2, KLHDC2, SPATA13, SPATA17, MMS19, RAB6A, SPART, SPTA1, TSPAN13, TSPAN14, SYNCRIP, PDXK, INSL4, NOTCH3,
RAPGEF1, MARK3, TPD52L2, USP9X, PLOD3, APEH, KCTD12, SLC25A39, RIMKLB, ANAPC5, PSMD11, PSMD10, PSMD12, HMGB3, CHPF, DHX29, CLEC1A, RFC2, NUP62, CSF1R, CCNI2, CYTH2, CYTH4, ARCN1, INTS11,
PDHA1, LYPD3, CD24, NKIRAS2, PSG7, LSM4, FAM27C, STIP1, NCOA3, IDI1, MESD, HNRNPAB, HOXA6, TYMS, UBA2, GNS, IP6K2, KATNBL1, DLX3, SYNGR2, USP10, UBAC2, UBAC1, SUPT5H, FXR1,
RHBDD2, CHCHD2, CHCHD3, NRP1, CNBP, DOCK9, PPIF, PPIB, NAA50, TPPP3, RBM22, ARL1, RRM1, TF, TAPBPL, SRSF11, SRSF10, SLC4A2, ITGB2, ITGB4, EXT2, HNRNPR, C1QBP, HNRNPL, GOLGB1,
GADD45G, SLCO2B1, MAP7, YY1AP1, PDHB, GATD3, AARS1, TUG1, NADSYN1, UBTF, RELA, COPS2, COPS3, COPS5, GPS1, CARHSP1, WBP1, TCEAL9, TGFB1I1, MRPL10, RTRAF, DNPEP, DDX24, MTUS1, BPNT2,
DST, ZNF83, TRPC4AP, RPL37A, NFATC4, VTI1B, CHSY1, MYADM, FOS, PRAG1, UPF1, KRT6C, ZDHHC20, KCNN4, ISLR, PKIB, FOXRED2, ANP32B, ANP32A, MBTD1, NEDD9, RAB5A, RAB5B, COX6C, OGT,
SLC35H1, KRI1, AUP1, RPS27, RPS23, RPS21, RPS29, PREB, GLG1, ENTPD1, PROCR, SEL1L, CGB1, EMP1, TMSB4X, IRGQ, NUS1, HSD17B4, ALDH3B2, IL33R, PFKP, PFKL, SSR1, SSR4, PAGE4,
SLC12A4, CHURC1, CDH11, CKAP5, PCMT1, TMEM50A, FASN, HNRNPM, HNRNPD, TADA3, SRP54, GTF3C5, GARS1, EEA1, CHID1, ARL2BP, SH3BGRL, PINK1, FAM177B, DCAF7, DNMT1, TAC3, OAZ2, DVL3, KRAS,
ACO2, ITM2A, BRWD1, PRM2, PDXDC1, CAMK2G, WDR46, AMOTL2, VPS52, EDF1, ECH1, LEPROT, DGCR2, MTFR1, GLOD4, TBC1D17, SCFD1, AHR, NR2C2AP, GPBP1, FHL2, FHL1, SPOP, DARS1, S100A10,
GRK5, KLHL9, BSCL2, SYNE2, UBL5, UBL3, PSMD4, PSMD1, COPS7B, PLBD1, ADCY7, YEATS2, HDAC2, ATIC, SLC13A4, PMM2, ZC3H18, DHX9, SMAD3, PLRG1, PNN, CNPY2, SYPL1, CLIC5, SBDS,
RRP7A, BRD4, BRD2, CSF2RB, CSF2RA, ASAP1, OLR1, DYNC1LI2, SCAF11, CUX1, RAP1A, LDLR, LRRC41, ENDOU, INSR, PHC2, H2AZ1, BAIAP2, ALDH18A1, GLB1, APOD, NUFIP2, ALAS2, MAGEF1, TRIP6,
NEK7, CCSAP, HP, TRMT2A, PITPNA, MRPS27, MRPS22, MPZL2, CPM, CPD, KRT14, GABRE, NBPF1, TM9SF4, ACAA1, CMTM2, CMTM1, SMARCE1, CLK3, TMEM150A, IGHV1-69, KPNA6, KPNA4, GOLT1B, B4GALT3,
B4GALT4, PBXIP1, TCF21, ARFGEF2, KARS1, TMEM59, LSR, VAPA, CDO1, PRPF8, TMSB10, TRIM25, BAG6, KMO, ATXN10, MYL12B, MYL12A, MYLIP, TWF1, TWF2, FAM120A, USO1, PSPC1, PTGDS, SLC27A2,
AK2, TBCD, MME, BCKDK, EXOSC3, LRRFIP1, LPAR6, ACKR3, ERP29, MAEA, AOC3, SEMA7A, DDX1, SLC7A7, SLC7A5, SLC7A2, IPO4, IPO5, NRBP1, PAQR3, SIL1, PELO, FUT6, CGGBP1, ATP5MF,
SF1, PLXND1, NAE1, ETS2, GLRX, USP34, UBAP2L, SUPT7L, JUN, JUP, ANXA8L1, NFAT5, NBR1, EXOC6B, PUM1, MRFAP1L1, SMAGP, OGA, ITPK1, H3-4, ATP6V0C, LAMP1, PARP1, CD81, BNIP3L,
BRI3, REEP5, REEP4, LONP1, RCC2, SPTLC3, SPTLC1, ABCD1, ZNF292, UQCRH, ATP6V0D1, PTPN1, ARRB1, PSMA2, AKAP8L, PSMA1, PSMA7, PSMA4, GUCD1, AGPAT1, FOXO4, NCKAP1, GLMP, EIF3M, EIF3A,
EIF3B, EIF3F, RALY, RALB, DNAJB9, DNAJB1, DNAJB6, NSG1, RBM8A, ANXA4, ANXA7, OSER1, PGM1, RPL35A, VPS35, HYOU1, GATC, EGLN3, ETF1, GNB2, SYMPK, PRELID1, PPP6R3, FLNB, FLNC,
NPEPPS, HNRNPUL1, PAIP1, DCAF12, DCAF11, PAPSS2, UROD, EI24, NUDT21, SPIN1, LPP, LPL, JAM2, JAM3, PSEN1, LOXL1, LOXL2, SELENBP1, NSFL1C, LAS1L, COPB1, POGLUT3, CTDSP1, CTDSP2, CTDSPL,
SMTN, TMEM87A, NEFM, EIF4EBP2, NUMB, MMADHC, PLS3, GPRASP2, XPO1, NOLC1, MED1, AREG, PITX2, RDH13, IFI27, GALT, CSNK2B, SMARCB1, MAFF, RCN2, RCN1, SELENOH, RHOB, DUS1L, ELL3,
CTTN, EIF2S1, EIF2S2, TWIST1, DHRS2, NABP1, TPR, ECHS1, SET, SCIN, LTBR, MAP3K7, SETD3, IGHA1, MAST4, TLN1, TMEM167A, RNASE1, TOP2B, RPL37, NUMA1, DGKZ, TXNDC12, RHEB, FLOT2,
BSDC1, EXOC5, CENPO, CENPT, DHX38, HACD3, BOLA2, PHB1, XAGE3, SH3GL1, LYPLA2, C6orf89, STEAP4, HES2, GABARAP, RXRA, CIZ1, SPON2, NCK2, LVRN, MYL9, SPTB, SUMF2, FNDC3B, PEG3,
SCAP, ATP5MC2, CAND1, ASS1, FBXL18, RETREG3, ATG4B, DPYSL3, TUBG1, DNAJA1, MYO1C, LGALS8, LGALS1, ZFAND5, CHD4, MCPH1, CYRIB, ZFP36L1, ADH5, BCAT2, DBNL, DIO3, CDK16, B3GNT1, HLA-DRB1,
PTK2, STOML2, NT5E, TREML2, UBE2B, H2BC21, C1R, ACTR6, LARP7, COL15A1, LGR4, CDKN1A, TMEM123, S100A9, S100A6, SINHCAF, GNG10, GNG11, COPZ1, TIMMDC1, IFI6, STX7, TBC1D22A, KIF22, INSIG1,
CCDC39, SGTA, NRDC, PFDN5, EFTUD2, TNFAIP8, CPSF2, CCNE1, DNAJB11, MDM2, WWTR1, CSNK1D, CSNK1E, C1QB, SREBF2, RGPD4, SPNS1, ARRDC1, ARRDC3, RABGAP1L, TMEM214, BET1, TPM4, TPM2, ETFA,
TGFBR2, PRLR, GMFB, MBTPS1, USP53, ASCC2, ZNF518B, TACC1, ADRM1, RPL38, RPL36, PCDH1, RPL34, RPL35, RPL32, RPL30, GPI, SAMM50, NOTUM, INA, ECHDC1, PARM1, TSC22D3, RGL2, PPP1R8,
IARS1, FGFR1, UBE2Z, COXFA4, ANKRD10, NT5C2, HIBADH, UNC45A, EBNA1BP2, SCAF8, RBM5, CAT, ARSA, ALYREF, TRAM1, TRAM2, TGFB1, VAMP3, VAMP8, VRK3, PLEKHB2, SEC13, GIMAP4, CORO1A, FLII,
SLC20A1, PGAP3, MFAP5, CTNNB1, TNIP1, SNX3, SNX2, SNX4, RPL27A, FABP4, PPP4R3B, MED13, MED15, MLEC, SLC30A7, SLC30A2, CNN3, CNN2, EIF5A, TUBB6, RAF1, LRPPRC, MACF1, HEXIM1, STAU1,
HP1BP3, MSN, SIGLEC6, DRAP1, GFAP, PRL, HSD3B2, NUDT4, NUDT5, SLC16A1, SLC16A4, HECTD1, SLBP, HIF1A, DDR1, LRRC59, AP1M2, AP1M1, PSMC2, PSMC3, PSMC5, PSMC6, EDEM2, MCM7, MCM4,
MCM2, PDZD9, SGPP1, RNF167, PPP1R11, MICALL1, RNPS1, LIMA1, MFF, LAMC1, TCHH, MDH1, CASP4, AKT1, HYAL2, SRP14, DEGS1, BLZF1, IRAK1, C4A, CAPNS1, C11orf58, QKI, RTN4, HGF,
IER5, PKP3, RAMAC, ATXN7L3, RAB18, RAB10, RAB14, RAB1B, SEC23B, URM1, SCOC, SNX9, SYDE1, GLUD1, PDIA5, PDIA4, HOMER1, EPS8L2, TXNDC5, PRMT1, PRMT5, RBPJ, PRICKLE2, PCYOX1, PLIN3,
TRIM33, H2AC6, ATP5MJ, GNL3, GNL1, CHAMP1, INPPL1, RPS15A, IFITM3, ADGRE5, TSPOAP1, SLC26A2, ARFGAP2, MS4A4A, COLEC12, PAICS, QRICH1, DEPDC1B, ADAMTS1, CDH1, JTB, RPL41, SLC6A2, MAPRE1, MED28,
ST13, NR3C1, WIPI2, WIPI1, ATP6V1D, EGFLAM, ALB, P3H1, ZC3H11A, TGFBR3, BCAR3, CD93, TGOLN2, INHBA, MIER3, AGTR1, CD4, PCOLCE2, GOLGA4, GOLGA5, GOLGA7, ENPP2, TRAP1, RAD23A, CRYAB,
ELF3, DNM1L, RNF11, RNF13, LAPTM5, STK40, COX4I1, ATP6V0E1, XPNPEP1, GGCX, KHDRBS1, GJA4, GJA5, FAM32A, FER1L4, PSMA6, CPPED1, MBNL2, SRSF4, SRSF7, SRSF6, SRSF1, CLNS1A, SF3B3, PUDP,
AKAP1, DNAJC8, PMPCB, ATP6V1B1, GUK1, NCSTN, ANGPT2, ARHGDIB, ERBB2, SHC1, MED13L, BCAP29, RPL36A, SZRD1, PPP1R15A, NDUFS2, ZRANB2, DNMT3L, SNRPC, SNRPA, ZDHHC16, DDX47, ATP13A3, EEF2, PYCR2,
PYCR1, IFITM2, ARFGAP1, FEZ2, RAB4B, RBBP4, TENT4A, PPP2R5C, CAPN10, THUMPD1, AFDN, MLLT1, TMEM9B, TMEM98, GNAI3, RPS12, RPS15, RPS19, TINF2, IFIT3, DYNC2I2, WDR36, EIF4A3, C5orf58, MBD3,
SLC25A11, RAB11A, IRF9, UNG, PARK7, GUSB, NDUFA10, WASL, CCNG1, TAF6L, BBS1, PIK3CA, PPP4C, ARF3, CLIP1, CD44, CD47, GAS6, GKAP1, SMARCA4, FCGR2A, OLA1, MRPL3, CYB561A3, APMAP,
CIAPIN1, GRB2, POLR2C, TMEM230, ANKHD1, SIN3B, WASHC1, TMCO1, SUMO2, CXCL14, PEPD, RNF40, ACP2, VAT1, STXBP2, CDK4, CDK9, HAPLN1, PRKCA, RER1, RPL14, PLEKHA6, PLEKHA1, MIF, SF3A1,
SF3A3, SH3TC2, RNPEP, RANBP2, CEMIP2, CAPRIN1, SLC9A1, TBX5, FAU, RSRP1, OAT, GUCY1A2, TRMT1, SART3, C1QTNF1, C1QTNF6, C19orf48P, LSP1, MARS1, CNOT2, CNOT1, GNPDA1, LEPROTL1, SLC11A2, STK24,
TUBB2A, NELFCD, PSME3, PSME1, GRHPR, FURIN, S100P, GSS, GSN, CTNNBL1, AASDHPPT, IDS, POLD1, POLD2, ID3, GSTK1, OSGEP, SH2B1, MRPL37, YTHDF3, ST3GAL1, RBM42, C2, EXPH5, CS,
SEPTIN11, SOCS2, SRPX, IL1R1, ABHD12, LAP3, OPN3, PGRMC1, STARD3, STARD7, DDX18, ARFIP2, MGLL, COPA, ERLEC1, RAI14, SFPQ, THSD7A, WBP11, PALLD, RBMS2, SLC35A2, TOX4, TTC7B, TXNRD1,
MCM3, CCDC47, COASY, FAM107B, SIVA1, ATP6V1G1, GPX1, ANAPC16, TBC1D1, NOB1, DYSF, CCND1, RPS27A, TRIOBP, DYNLRB1, ARAF, TEX261, C1QC, C1QA, SH3BP5, FASTKD2, SRP72, MFSD1, BST2, ARLN,
OCLN, SCAMP2, AP1G1, SCP2, DOK7, PDCD6IP, PPP2R2A, TMEM263, UXS1, PES1, DMAC2, TMEM40, SEPHS2, VASP, PAPOLA, SLC25A1, KIF5B, IFNGR1, VDAC2, VDAC1, RPL29, RPL26, RPL23, ACSL4, COMMD7,
GTF2I, CSGALNACT1, SLC1A5, CCNL2, MTFP1, SF3B1, SF3B2, ADD3, SRGN, STX16, IK, GOT1, STMN1, STMN3, ELOVL1, DUSP5, DUSP4, SUMO3, PDS5B, HTRA4, SPCS2, SPCS3, RSU1, UBE4B, BAGE3,
AHCYL1, PRRC2C, C2orf72, C1GALT1, FKBP4, FKBP9, MAN2C1, PRRC1, SNU13, GPX4, RCAN1, RCAN3, PARVA, MCFD2, HPS1, HPSE, ARID1A, YIPF6, C3AR1, BLCAP, MYO5B, STAT3, BTBD3, SELENOT

Set: fetus
An unborn or unhatched vertebrate especially after attaining the basic structural plan of its kind; specifically: a developing human from usually three months after conception to birth. (BRENDA Tissue and Enzyme Source Ontology, BTO_0000449)
